Organism: Homo sapiens
Source: Rat Genome Database disease ontology annotations
Evidence codes: EXP inferred from experiment; IAGP association of genotype and phenotype

Genes annotated directly (1):
- LCT (lactase): EXP from CTD; IAGP from ClinVar; IAGP from OMIM; 6 more

Disease: congenital lactase deficiency
A carbohydrate metabolic disorder characterized by watery diarrhea in infants fed with breast milk or other lactose-containing formulas that has material basis in homozygous or compound heterozygous mutation in LCT on chromosome 2q21.3.
Identifier: DOID:0111646
Synonyms: CLD; congenital alactasia; congenital alactasia syndrome; congenital lactose intolerance; congenital lactose malabsorption; disaccharide Intolerance II
Parent terms: is a autosomal recessive disease; is a physical disorder; is a carbohydrate metabolic disorder
